# tongue disease

Organism: Homo sapiens
Source: Alliance of Genome Resources disease annotations
Evidence codes: IDA direct assay; IEA electronic annotation; IEP expression pattern; IMP mutant phenotype

A mouth disease located in the tongue.

Associated genes (17):
- CDKN1A (cyclin dependent kinase inhibitor 1A): marker, IEP PMID:11488071
- SOD2 (superoxide dismutase 2): marker, IEP PMID:20618948
- STAT3 (signal transducer and activator of transcription 3): marker, IEP PMID:22302289 | implicated, IDA PMID:17169602
- FOS (Fos proto-oncogene, AP-1 transcription factor subunit): marker via orthology, IEA based on Fos (Rno)
- BCL2 (BCL2 apoptosis regulator): marker via orthology, IEA based on Bcl2 (Rno)
- JUNB (JunB proto-oncogene, AP-1 transcription factor subunit): marker via orthology, IEA based on Junb (Rno)
- VEGFA (vascular endothelial growth factor A): marker, IEP PMID:15289890
- HRAS (HRas proto-oncogene, GTPase): implicated, IMP PMID:20043093
- CDKN2A (cyclin dependent kinase inhibitor 2A): marker via orthology, IEA based on Cdkn2a (Rno) | implicated via orthology, IEA based on Cdkn2a (Rno), Cdkn2b (Rno)
- OGG1 (8-oxoguanine DNA glycosylase): marker, IEP PMID:19789535
- AGER (advanced glycosylation end-product specific receptor): implicated via orthology, IEA based on Ager (Rno)
- TLR5 (toll like receptor 5): marker, IEP PMID:23287987
- CDKN2B (cyclin dependent kinase inhibitor 2B): implicated via orthology, IEA based on Cdkn2b (Rno)
- VEGFC (vascular endothelial growth factor C): marker, IEP PMID:15289890
- TNF (tumor necrosis factor): marker, IEP PMID:21397550
- TP53 (tumor protein p53): implicated via orthology, IEA based on Tp53 (Rno) | implicated, IDA PMID:21903770
- IGF1 (insulin like growth factor 1): marker, IEP PMID:8493451

Further genes annotated to more specific terms (45):
ADA, ADIPOQ, BIRC2, BRINP3, BUB1B, CAV2, CCND1, ERBB3, ERBB4, FANCB, FANCC, FANCF, FANCG, FANCI, FANCL, FANCM, FGFR3, FOSB, FOSL1, FOSL2, FUBP1, GJA1, HGF, IFNG, IL10,
IL2, IL33, IL33R, JAK3, JUN, JUND, LGR5, MAP2K4, MET, MIR155, MIR491, MMP9, MTUS1, RICTOR, SLC1A5, SLC3A2, SLC7A11, SLC7A5, SOX2, WDPCP

Identifier: DOID:10944
Synonyms: microglossia; microglossias; tongue diseases
Parent terms: is a mouth disease
Child terms with annotated genes: ankyloglossia (1); Tongue Neoplasms (49)
